Organism: Mus musculus
Source: Mouse Genome Informatics, Mammalian Phenotype annotations of single-gene genotypes

Genes whose perturbation gives this phenotype (62):
- Abcc4 (ATP-binding cassette, sub-family C member 4): Abcc4<tm1Kruh>/Abcc4<tm1Kruh> PMID:17210706
- Actg2 (actin, gamma 2, smooth muscle, enteric): Actg2<em1Yiwan>/Actg2<+> PMID:36264152
- Ada (adenosine deaminase): Ada<tm1Vlr>/Ada<tm1Vlr> PMID:7670465
- Adam17 (a disintegrin and metallopeptidase domain 17): Adam17<tm1Imx>/Adam17<tm1Imx> PMID:9812885
- Agpat2 (1-acylglycerol-3-phosphate O-acyltransferase 2): Agpat2<tm1Garg>/Agpat2<tm1Garg> PMID:19187773
- Agr2 (anterior gradient 2): Agr2<tm1.1Lex>/Agr2<tm1.1Lex> PMID:23209296
- Alpl (alkaline phosphatase, liver/bone/kidney): Alpl<tm1Jlm>/Alpl<tm1Jlm> PMID:9056646
- Ap1m2 (adaptor protein complex AP-1, mu 2 subunit): Ap1m2<tm1.1Ohno>/Ap1m2<tm1.1Ohno> PMID:23684748
- B4galt1 (UDP-Gal:betaGlcNAc beta 1,4- galactosyltransferase, polypeptide 1): B4galt1<tm1Yiw>/B4galt1<tm1Yiw> PMID:9155011
- Bcl2 (B cell leukemia/lymphoma 2): Bcl2<tm1Tsu>/Bcl2<tm1Tsu> PMID:7812968
- Bscl2 (BSCL2 lipid droplet biogenesis associated, seipin): Bscl2<tm1.1Lchan>/Bscl2<tm1.1Lchan> PMID:22269949
- Cbfa2t2 (CBFA2/RUNX1 translocation partner 2): Cbfa2t2<tm1Swh>/Cbfa2t2<tm1Swh> PMID:16227606
- Cd36 (CD36 molecule): Cd36<tm1Mfe>/Cd36<tm1Mfe> PMID:17507371
- Cdx2 (caudal type homeobox 2): Cdx2<tm1Mmt>/Cdx2<+> PMID:14625550
- Cftr (CF transmembrane conductance regulator): Cftr<tm1Cam>/Cftr<tm1Cam> PMID:7685652
- Clmp (CXADR-like membrane protein): Clmp<tm1.1Fgr>/Clmp<tm1.1Fgr> PMID:29361518
- Cmip (c-Maf inducing protein): Cmip<tm1a(EUCOMM)Wtsi>/Cmip<tm1a(EUCOMM)Wtsi>
- Ctnnb1 (catenin beta 1): Ctnnb1<tm1(Nfkbia)Rsu>/Ctnnb1<+> PMID:11585809; Ctnnb1<tm1Mmt>/Ctnnb1<+> PMID:21205788
- Dennd5b (DENN domain containing 5B): Dennd5b<em1Smgo>/Dennd5b<em1Smgo> PMID:30837651
- E2f4 (E2F transcription factor 4): E2f4<tm1Jrn>/E2f4<tm1Jrn> PMID:10983977
- Ep300 (E1A binding protein p300): Ep300<tm1Reck>/Ep300<+> PMID:14517255
- Ercc5 (excision repair cross-complementing rodent repair deficiency, complementation group 5): Ercc5<tm3Shm>/Ercc5<tm3Shm> PMID:15082767; Ercc5<tm1Shm>/Ercc5<tm1Shm> PMID:15082767; Ercc5<tm1Shm>/Ercc5<tm1Shm> PMID:10022922
- Fgf9 (fibroblast growth factor 9): Fgf9<tm1Dor>/Fgf9<tm1Dor> PMID:18653563
- Fhit (fragile histidine triad gene): Fhit<tm1Tko>/Fhit<tm1Tko> PMID:15467769; Fhit<tm1Tko>/Fhit<+> PMID:15467769
- Hprt1 (hypoxanthine phosphoribosyltransferase 1): Hprt1<tm1(CAG-NRIP1)Vcls>/Hprt1<+> PMID:24667635; Hprt1<tm1(CAG-NRIP1)Vcls>/Y PMID:24667635
- Icos (inducible T cell co-stimulator): Icos<tm1Tkan>/Icos<tm1Tkan> PMID:12853164
- Igf2bp1 (insulin-like growth factor 2 mRNA binding protein 1): Igf2bp1<Gt(OST33739)Lex>/Igf2bp1<Gt(OST33739)Lex> PMID:15121863
- Ihh (Indian hedgehog): Ihh<tm1Amc>/Ihh<tm1Amc> PMID:10821773
- Il6st (interleukin 6 signal transducer): Il6st<tm1Ern>/Il6st<tm1Ern> PMID:12219085
- Lipa (lipase A, lysosomal acid type): Lipa<tm1Hodu>/Lipa<tm1Hodu> PMID:11290820
- Mertk (MER proto-oncogene tyrosine kinase): Mertk<tm1Gkm>/Mertk<tm1Gkm> PMID:10092806
- Nfix (nuclear factor I/X): Nfix<tm1Aes>/Nfix<tm1Aes> PMID:17353270
- Nil (neonatal intestinal lipidosis): Nil/Nil<+>
- Nkx2-3 (NK2 homeobox 3): Nkx2-3<tm1Hha>/Nkx2-3<tm1Hha> PMID:10207146; Nkx2-3<tm1Rph>/Nkx2-3<tm1Rph> PMID:10926756
- Nrip1 (nuclear receptor interacting protein 1): Nrip1<tm1Mpk>/Nrip1<tm1Mpk> PMID:24667635
- Pax7 (paired box 7): Pax7<tm2Pgr>/Pax7<tm2Pgr> PMID:8631261
- Pdgfa (platelet derived growth factor, alpha): Pdgfa<tm1Cbet>/Pdgfa<tm1Cbet> PMID:23938297
- Pdx1 (pancreatic and duodenal homeobox 1): Pdx1<tm1Cvw>/Pdx1<tm1Cvw> PMID:8631275; Pdx1<tm2Cvw>/Pdx1<tm2Cvw> PMID:8631275
- Ptk6 (PTK6 protein tyrosine kinase 6): Ptk6<tm1Aty>/Ptk6<tm1Aty> PMID:16782882
- Pygo2 (pygopus 2): Pygo2<tm1.2Xdai>/Pygo2<tm1.2Xdai> PMID:17458864
- Rab8a (RAB8A, member RAS oncogene family): Rab8a<tm1.2Aha>/Rab8a<tm1.2Aha> PMID:17597763; Rab8a<tm1Aha>/Rab8a<tm1Aha> PMID:17597763
- Recql4 (RecQ protein-like 4): Recql4<tm1Abe>/Recql4<tm1Abe> PMID:12915449
- Ret (ret proto-oncogene): Ret<tm1Mat>/Ret<tm1Mat> PMID:15340065; Ret<tm1Cti>/Ret<+> PMID:16565500
- Sgpl1 (sphingosine phosphate lyase 1): Sgpl1<Gt(OST58278)Lex>/Sgpl1<Gt(OST58278)Lex> PMID:19119317
- Shh (sonic hedgehog signaling molecule): Shh<tm1Amc>/Shh<tm1Amc> PMID:10821773
- sho (shorthead): sho/sho PMID:13893329
- Slc51a (solute carrier family 51, alpha subunit): Slc51a<tm1Pda>/Slc51a<tm1Pda> PMID:18292224
- Slc5a1 (solute carrier family 5 (sodium/glucose cotransporter), member 1): Slc5a1<tm1.1Koep>/Slc5a1<tm1.1Koep> PMID:22124465
- Slc5a7 (solute carrier family 5 (choline transporter), member 7): Slc5a7<tm1a(KOMP)Wtsi>/Slc5a7<tm1a(KOMP)Wtsi>
- Slc9a8 (solute carrier family 9 (sodium/hydrogen exchanger), member 8): Slc9a8<Gt(YHB273)Byg>/Slc9a8<Gt(YHB273)Byg> PMID:22575219
- Smad4 (SMAD family member 4): Smad4<m4Mag>/Smad4<+> PMID:16518688
- Soat2 (sterol O-acyltransferase 2): Soat2<tm1Far>/Soat2<tm1Far> PMID:11100118
- Spink1 (serine peptidase inhibitor, Kazal type 1): Spink1<tm1Kymm>/Spink1<tm1Kymm> PMID:16083722
- Tcf7l2 (transcription factor 7 like 2, T cell specific, HMG box): Tcf7l2<tm1.1(EGFP/cre)Mrc>/Tcf7l2<tm1.1(EGFP/cre)Mrc> PMID:21383188; Tcf7l2<tm2.2Mrc>/Tcf7l2<tm2.2Mrc> PMID:21383188
- Tff1 (trefoil factor 1): Tff1<tm1Mrio>/Tff1<tm1Mrio> PMID:8824193
- Thra (thyroid hormone receptor alpha): Thra<tm1Jas>/Thra<tm1Jas> PMID:9927422
- Tie1 (tyrosine kinase with immunoglobulin-like and EGF-like domains 1): Tie1<tm1Sato>/Tie1<tm1Sato> PMID:9683559
- Tlx2 (T cell leukemia, homeobox 2): Tlx2<tm1Sjk>/Tlx2<tm1Sjk> PMID:9176491; Tlx2<tm1Htno>/Tlx2<tm1Htno> PMID:9259577; Tlx2<tm1.1(cre)Rpk>/Tlx2<tm1.1(cre)Rpk> PMID:15803212
- Tox (thymocyte selection-associated high mobility group box): Tox<tm1.1Kay>/Tox<tm1.1Kay> PMID:20818394
- Ush1c (USH1 protein network component harmonin): Ush1c<tm1Xzl>/Ush1c<tm1Xzl> PMID:24725409
- Usp22 (ubiquitin specific peptidase 22): Usp22<tm1a(KOMP)Wtsi>/Usp22<tm1a(KOMP)Wtsi> PMID:26431380
- Yipf6 (Yip1 domain family, member 6): Yipf6<M1Btlr>/Y PMID:22802641; Yipf6<M1Btlr>/Yipf6<M1Btlr> PMID:22802641

Further genes annotated to more specific terms (107):
- Adcy9 (adenylate cyclase 9)
- Ak4 (adenylate kinase 4)
- Alkbh1 (alkB homolog 1, histone H2A dioxygenase)
- Angpt2 (angiopoietin 2)
- Arhgap17 (Rho GTPase activating protein 17)
- Atg16l1 (autophagy related 16 like 1)
- Bcam (basal cell adhesion molecule)
- Bcr (BCR activator of RhoGEF and GTPase)
- Brca1 (breast cancer 1, early onset)
- Ca2 (carbonic anhydrase 2)
- Ca9 (carbonic anhydrase 9)
- Cadps2 (Ca2+-dependent activator protein for secretion 2)
- Camsap3 (calmodulin regulated spectrin-associated protein family, member 3)
- Cdkn1c (cyclin dependent kinase inhibitor 1C)
- Celsr3 (cadherin, EGF LAG seven-pass G-type receptor 3)
- Chtop (chromatin target of PRMT1)
- Clcn3 (chloride channel, voltage-sensitive 3)
- Cldn15 (claudin 15)
- Crb3 (crumbs family member 3)
- Ctsd (cathepsin D)
- Cx3cr1 (C-X3-C motif chemokine receptor 1)
- Dnal1 (dynein, axonemal, light chain 1)
- E2f3 (E2F transcription factor 3)
- Ehbp1l1 (EH domain binding protein 1-like 1)
- Ehf (ets homologous factor)
- Enpp7 (ectonucleotide pyrophosphatase/phosphodiesterase 7)
- Epcam (epithelial cell adhesion molecule)
- Ezr (ezrin)
- Fads6 (fatty acid desaturase domain family, member 6)
- Fam227b (family with sequence similarity 227, member B)
- Fbxl3 (F-box and leucine-rich repeat protein 3)
- Fdx2 (ferredoxin 2)
- Fen1 (flap structure specific endonuclease 1)
- Fermt1 (fermitin family member 1)
- Foxl1 (forkhead box L1)
- Fpr3 (formyl peptide receptor 3)
- Gata6os (GATA binding protein 6, opposite strand)
- Gatm (glycine amidinotransferase (L-arginine:glycine amidinotransferase))
- Gdnf (glial cell line derived neurotrophic factor)
- Gpx1 (glutathione peroxidase 1)
- Hecw2 (HECT, C2 and WW domain containing E3 ubiquitin protein ligase 2)
- Hr (Hr, lysine demethylase and nuclear receptor corepressor)
- Htr2a (5-hydroxytryptamine (serotonin) receptor 2A)
- Id2 (inhibitor of DNA binding 2)
- Igsf3 (immunoglobulin superfamily, member 3)
- Il2ra (interleukin 2 receptor, alpha chain)
- Inpp5d (inositol polyphosphate-5-phosphatase D)
- Ireb2 (iron responsive element binding protein 2)
- Kif16b (kinesin family member 16B)
- Kit (Kit proto-oncogene receptor tyrosine kinase)
- Kl (klotho)
- Klf5 (Kruppel-like transcription factor 5)
- Lama5 (laminin, alpha 5)
- Ldaf1 (lipid droplet assembly factor 1)
- Lpo (lactoperoxidase)
- Man2c1 (mannosidase, alpha, class 2C, member 1)
- Manba (mannosidase, beta A, lysosomal)
- Mcm2 (minichromosome maintenance complex component 2)
- Mex3a (mex3 RNA binding family member A)
- Mnx1 (motor neuron and pancreas homeobox 1)
- Myc (Myc proto-oncogene, bHLH transcription factor)
- Myo1a (myosin IA)
- Myo5b (myosin VB)
- Nos1 (nitric oxide synthase 1, neuronal)
- Nucks1 (nuclear casein kinase and cyclin-dependent kinase substrate 1)
- Pdgfc (platelet-derived growth factor, C polypeptide)
- Pitx2 (paired-like homeodomain transcription factor 2)
- Plet1 (placenta expressed transcript 1)
- Plg (plasminogen)
- Pls1 (plastin 1 (I-isoform))
- Ppargc1a (peroxisome proliferative activated receptor, gamma, coactivator 1 alpha)
- Pramel12 (PRAME like 12)
- Prkg1 (protein kinase, cGMP-dependent, type I)
- Psmb11 (proteasome (prosome, macropain) subunit, beta type, 11)
- Psph (phosphoserine phosphatase)
- Ptgs1 (prostaglandin-endoperoxide synthase 1)
- Rbm22 (RNA binding motif protein 22)
- Rc3h1 (RING CCCH (C3H) domains 1)
- Rnase4 (ribonuclease, RNase A family 4)
- Runx1t1 (RUNX1 translocation partner 1)
- Sav1 (salvador family WW domain containing 1)
- Sec23b (SEC23 homolog B, COPII coat complex component)
- Slc12a2 (solute carrier family 12, member 2)
- Slc12a5 (solute carrier family 12, member 5)
- Slc22a4 (solute carrier family 22 (organic cation transporter), member 4)
- Slc24a3 (solute carrier family 24 (sodium/potassium/calcium exchanger), member 3)
- Slc29a3 (solute carrier family 29 (nucleoside transporters), member 3)
- Slc6a4 (solute carrier family 6 (neurotransmitter transporter, serotonin), member 4)
- Smtn (smoothelin)
- Spdef (SAM pointed domain containing ets transcription factor)
- Stk11 (serine/threonine kinase 11)
- Stpg4 (sperm tail PG rich repeat containing 4)
- Stx2 (syntaxin 2)
- Tdp2 (tyrosyl-DNA phosphodiesterase 2)
- Tent5c (terminal nucleotidyltransferase 5C)
- Tgfb2 (transforming growth factor, beta 2)
- Tgfb3 (transforming growth factor, beta 3)
- Tmem248 (transmembrane protein 248)
- Tns3 (tensin 3)
- Trim71 (tripartite motif-containing 71)
- Trp73 (transformation related protein 73)
- Tvp23b (trans-golgi network vesicle protein 23B)
- Txnip (thioredoxin interacting protein)
- Uggt2 (UDP-glucose glycoprotein glucosyltransferase 2)
- Vamp4 (vesicle-associated membrane protein 4)
- Wasf1 (WASP family, member 1)
- Ybx3 (Y box protein 3)

Phenotype: abnormal small intestine morphology
any structural anomaly of the portion of the digestive tube between the stomach and the cecum, consisting of the duodenum, ileum and jejunum
Identifier: MP:0000496
Synonyms: abnormal intestinum tenue morphology
Parent terms: is a abnormal intestine morphology
Child terms with annotated genes: abnormal small intestine placement (6); small intestinal prolapse (1); abnormal ileum morphology (33); abnormal duodenum morphology (47); abnormal jejunum morphology (25); abnormal small intestine crypts of Lieberkuhn morphology (34); abnormal small intestinal villus morphology (55); abnormal Brunner's gland morphology (2); dilated small intestine (12); abnormal small intestine length (4)
